Organism: Drosophila melanogaster
Source: Alliance of Genome Resources disease annotations
Evidence codes: IEA electronic annotation

Associated genes (1):
- ninaC (neither inactivation nor afterpotential C): implicated via orthology, IEA based on MYO3A (Hsa), Myo3a (Mmu)

Disease: autosomal recessive nonsyndromic deafness 30
An autosomal recessive nonsyndromic deafness that is characterized by prelingual onset with severe to profound, stable hearing loss and has material basis in mutations in the MYO3A gene on chromosome 10p12.1.
Identifier: DOID:0110489
Synonyms: autosomal recessive deafness 30; AUTOSOMAL RECESSIVE NONSYNDROMIC HEARING LOSS 30; DFNB30; MYO3A-RELATED CONDITION
Parent terms: is a autosomal recessive nonsyndromic deafness
